Organism: Homo sapiens
Source: MSigDB 2026.2.Hs, GO biological process

Members (70):
- ACVR1 (activin A receptor type 1)
- ADAMTS19 (ADAM metallopeptidase with thrombospondin type 1 motif 19)
- ANK2 (ankyrin 2)
- APLNR (apelin receptor)
- BMP4 (bone morphogenetic protein 4)
- BMP5 (bone morphogenetic protein 5)
- BMP7 (bone morphogenetic protein 7)
- BMPR1A (bone morphogenetic protein receptor type 1A)
- BMPR2 (bone morphogenetic protein receptor type 2)
- CITED2 (Cbp/p300 interacting transactivator with ED-rich tail 2)
- CRELD1 (CRELD disulfide isomerase 1)
- DAND5 (DAN domain BMP antagonist family member 5)
- ENG (endoglin)
- FGF8 (fibroblast growth factor 8)
- FGFR2 (fibroblast growth factor receptor 2)
- GATA3 (GATA binding protein 3)
- GATA4 (GATA binding protein 4)
- GATA6 (GATA binding protein 6)
- GJA5 (gap junction protein alpha 5)
- HAND1 (heart and neural crest derivatives expressed 1)
- HECTD1 (HECT domain E3 ubiquitin protein ligase 1)
- HES1 (hes family bHLH transcription factor 1)
- HEY1 (hes related family bHLH transcription factor with YRPW motif 1)
- HEY2 (hes related family bHLH transcription factor with YRPW motif 2)
- HEYL (hes related family bHLH transcription factor with YRPW motif like)
- ID2 (inhibitor of DNA binding 2)
- ISL1 (ISL LIM homeobox 1)
- JAG1 (jagged canonical Notch ligand 1)
- LRP2 (LDL receptor related protein 2)
- MAML1 (mastermind like transcriptional coactivator 1)
- MATR3 (matrin 3)
- MDM4 (MDM4 regulator of p53)
- MIR1-1 (microRNA 1-1)
- NKX2-5 (NK2 homeobox 5)
- NOG (noggin)
- NOS3 (nitric oxide synthase 3)
- NOTCH1 (notch receptor 1)
- NOTCH2 (notch receptor 2)
- NPHP3 (nephrocystin 3)
- NRP1 (neuropilin 1)
- NRP2 (neuropilin 2)
- PARVA (parvin alpha)
- PAX8 (paired box 8)
- PDE2A (phosphodiesterase 2A)
- PROX1 (prospero homeobox 1)
- RBPJ (recombination signal binding protein for immunoglobulin kappa J region)
- ROBO1 (roundabout guidance receptor 1)
- ROBO2 (roundabout guidance receptor 2)
- SALL1 (spalt like transcription factor 1)
- SEMA3C (semaphorin 3C)
- SLIT2 (slit guidance ligand 2)
- SLIT3 (slit guidance ligand 3)
- SMAD4 (SMAD family member 4)
- SMAD6 (SMAD family member 6)
- SMAD7 (SMAD family member 7)
- SOX11 (SRY-box transcription factor 11)
- SOX4 (SRY-box transcription factor 4)
- STRA6 (signaling receptor and transporter of retinol STRA6)
- TBX1 (T-box transcription factor 1)
- TBX2 (T-box transcription factor 2)
- TBX20 (T-box transcription factor 20)
- TBX5 (T-box transcription factor 5)
- TGFB2 (transforming growth factor beta 2)
- TGFBR1 (transforming growth factor beta receptor 1)
- TGFBR2 (transforming growth factor beta receptor 2)
- TGFBR3 (transforming growth factor beta receptor 3)
- WNT11 (Wnt family member 11)
- WNT5A (Wnt family member 5A)
- ZFPM1 (zinc finger protein, FOG family member 1)
- ZFPM2 (zinc finger protein, FOG family member 2)

Gene set: GOBP_CARDIAC_SEPTUM_DEVELOPMENT
cardiac septum development
Exact source: GO:0003279
